# Induced Regulatory T (Treg) cell:Peripheral Blood

Organism: Homo sapiens
Source: Enrichr library CellMarker Augmented 2021
Set type: marker genes of a cell type
Resource: http://biocc.hrbmu.edu.cn/CellMarker/

Genes (103):
MYO1F CD40LG TNFSF8 LCP2 CXCR3 EVI2B ARHGAP30 JAML IL10RA CYTH4 TRBV7-9 ARHGAP9 CD4 TBX21 PRF1 KLRB1 TIPE2 CD52 TRAV8-6 SLAMF6 CD247 TRBV29-1 TRAV17 SLA TRBV6-5
PSTPIP1 TRAV9-2 TRAV12-2 TRBC1 GPR171 TRAC IL2RA TRAT1 IL12RB1 TRAV13-1 GZMA UBASH3A PYHIN1 CST7 PTPRC FOXP3 CD5 SH2D1A IL7R TRAV12-3 SASH3 SLAMF1 PARVG TRAF3IP3 TRBV7-2
SNX20 PIK3R5 CD53 GBP5 GZMH P2RY10 GZMB S1PR4 CD37 CTLA4 TRAV26-1 CD28 CD48 TRAV4 CYTIP TRBV19 GZMK TRBV2 CD3E GIMAP1 BIN2 CCR5 CD6 LTB ITGAL
SIRPG TAGAP TRBV5-1 TNFRSF1B GPR65 ZAP70 IL2RB CD96 GIMAP7 TRAV21 NKG7 SELPLG CD2 RASAL3 CCR7 GPR183 GIMAP5 IL2RG DOK2 MYO1G HCST IL16 CD3D ICOS GMFG
TRBV9 ITK GNLY
